Relations of Homo sapiens PRLR in curated interaction databases, through Pathway Commons

PRLR interacts with BTRC (BioGRID) [PMID 16278670]; CISH (HPRD) [PMID 11713228, 12761205]; CREBBP (BioGRID) [PMID 20962278]; FBXW11 (BioGRID) [PMID 15082796]; GH1 (BIND/IntAct/HPRD) [PMID 7984244, 9556914]; GTF3A (BioGRID) [PMID 18573876]; H1-1 (IntAct/BioGRID) [PMID 30021884]; HNF4A (BIND) [PMID 14988562]; INSIG2 (IntAct/BioGRID) [PMID 32296183]; JAK2 (BioGRID/HPRD) [PMID 7508935, 7534288, 7537736, 7592639, 9099911, 9202403 and 4 more]; NEK3 (BIND/IntAct/HPRD) [PMID 15618286]; PLPP6 (IntAct/BioGRID) [PMID 32296183]; PPIA (BioGRID/HPRD) [PMID 12668872]; PRL (IntAct/DIP/HPRD) [PMID 1885580, 4369225, 9626554, 22325776, 23048206]; PTPN11 (BioGRID/HPRD) [PMID 8598196, 10991949, 16959766]; RAD23A (BioGRID) [PMID 19292762]; SOCS2 (BioGRID) [PMID 10455112]; SOCS3 (BioGRID/HPRD) [PMID 11713228]; STAT5B (BioGRID) [PMID 20962278]; TEC (BioGRID/HPRD) [PMID 11328862]; VAV1 (BioGRID/HPRD) [PMID 7768923, 10221598, 11328862]; VAV2 (BIND/IntAct/HPRD) [PMID 15618286]; VIRMA (BioGRID) [PMID 29507755]; YWHAG (HPRD) [PMID 12819209]; YWHAZ (IntAct/HPRD) [PMID 12819209].
PRLR interacts with ZAP70 (HPRD) [PMID 10221598].
PRLR is in a complex with PRL (CORUM) [PMID 16556730].